# Positive Regulation of Cytokine Production (GO:0001819)

Organism: Homo sapiens
Source: Enrichr library GO Biological Process 2026
Set type: genes annotated to a Gene Ontology biological process
Resource: http://www.geneontology.org/

Genes (358):
ADAM17, ADIPOQ, ADRA2A, AFAP1L2, AGER, AGPAT1, AGPAT2, AGT, AIF1, AIRE, AKIRIN2, ALOX15B, ANXA1, APOA2, APP, APPL1, ARHGEF2, ARNT, ATF4, BATF, BCL10, BRCA1, BSG, BTN3A1, BTN3A2,
C1QTNF3, C1QTNF4, C3, C5, CADM1, CALCA, CAMP, CARD11, CARD9, CASP1, CCBE1, CCDC88B, CCL1, CCL19, CCR2, CCR7, CD14, CD2, CD200, CD244, CD274, CD276, CD28, CD4, CD40LG,
CD46, CD58, CD6, CD74, CD80, CD86, CEBPB, CEBPG, CGAS, CHI3L1, CHIA, CLEC12A, CLEC6A, CLEC7A, CLEC9A, CLECL1, CRLF2, CRTAM, CSF1R, CSF2, CXCL17, CYBA, CYP1B1, CYRIB, DDIT3,
DDX3X, DEFA5, DEFB124, DEFB131A, DHX33, DHX35, DHX58, DHX9, DRD2, DUOX1, EBI3, EGR1, EIF2AK2, EIF2AK3, ELANE, EREG, F2R, F2RL1, F3, FADD, FCER1G, FCN1, FFAR2, FFAR3, FGR,
FLT4, FOXP1, FZD5, G3BP1, GAPDH, GARIN5A, GATA3, GATA4, GBP5, GDF2, GLMN, GPR65, GSDMD, GSK3B, HAVCR2, HHLA2, HIF1A, HILPDA, HLA-A, HLA-DPA1, HLA-DPB1, HLA-E, HLA-G, HMGB1, HMHB1,
HMOX1, HMSD, HPSE, HSPA1A, HSPA1B, HSPD1, HTR2B, HYAL2, IFI16, IFIH1, IFNG, IFNL1, IKBKE, IL10, IL12A, IL12B, IL12RB1, IL12RB2, IL13, IL15, IL16, IL17A, IL17B, IL17D, IL17F,
IL17RA, IL17RB, IL17RC, IL17RE, IL17REL, IL18, IL18R1, IL18RAP, IL19, IL1A, IL1B, IL1R1, IL1RAP, IL2, IL20RA, IL20RB, IL21, IL23A, IL23R, IL26, IL27, IL27RA, IL32, IL33, IL36A,
IL36B, IL36G, IL36R, IL4, IL6, IL6R, IL6ST, IL7, IL9, INAVA, INS, IRAK1, IRF1, IRF3, IRF4, IRF5, IRF7, ISG15, ISL1, ITK, KAT2A, KLRF2, KPNA2, LACC1, LAMTOR5,
LAPTM5, LBP, LEP, LGALS9, LILRA2, LILRA5, LILRB1, LILRB2, LPL, LTB, LURAP1, LY9, MALT1, MAP3K7, MAPK11, MAPK13, MAPK14, MAPK9, MAVS, MDK, MIF, MRGPRX2, MYD88, NFAM1, NLRP10,
NLRP3, NLRP9, NOD1, NOD2, NODAL, NOS2, NOX1, NOX5, NR1H4, OPA1, ORM1, ORM2, OSM, PAEP, PARK7, PBLD, PDE4B, PDE4D, PHB1, PIBF1, PIK3CD, PIK3CG, PLA2G1B, PLA2R1, PLCB1,
PLCG2, PNP, POU2AF1, POU2F2, PQBP1, PRG3, PRKCQ, PRKCZ, PRKD2, PSMA1, PSMA2, PSMA3, PSMA4, PSMA5, PSMA6, PSMA7, PSMB1, PSMB10, PSMB2, PSMB3, PSMB4, PSMB8, PSMB9, PTGER4, PTGS2,
PTPN22, PTPRC, PYCARD, RAB1A, RAB2B, RAB7B, RARA, RELA, RFTN1, RGCC, RIGI, RIPK1, RIPK2, ROCK2, RORA, RUNX1, S100A13, SAA1, SCAMP5, SCIMP, SCRIB, SERPINE1, SERPINF2, SETD4, SIGLEC16,
SLAMF6, SLC11A1, SLC7A5, SOD1, SORL1, SPHK1, SPHK2, SPTBN1, STAT3, STING1, STOML2, SULF1, SULF2, SYK, TANK, TBK1, TGFB1, TICAM1, TICAM2, TIGIT, TIRAP, TLR1, TLR2, TLR3, TLR4,
TLR5, TLR6, TLR7, TLR8, TLR9, TMED10, TMIGD2, TNF, TNFRSF14, TNFSF4, TRAF2, TRAF3, TRAF3IP2, TRAF3IP3, TRAF6, TRIM15, TRIM28, TRIM6, TSLP, TWIST1, TXK, TYROBP, UAP1, USP22, WNT5A,
XBP1, XCL1, XIAP, ZBTB7B, ZCCHC3, ZFPM1, ZNF580, ZP3
